Relations of Homo sapiens DZANK1 in MSigDB transcription factor motif sets, through Pathway Commons

DZANK1 has its expression controlled by CEBPA; FOXO4; MAFG; NFE2L1; POU2F1; SP1.